Hoyeraal-Hreidarsson Syndrome
Rattus norvegicus, Rat Genome Database disease ontology annotations

Identifier: DOID:9001272
Synonyms: cerebellar hypoplasia with pancytopenia; HHS; prenatal growth retardation with progressive pancytopenia and cerebellar hypoplasia
Parent terms: is a X-linked dyskeratosis congenita; is a intellectual disability; is a microcephaly; is a syndrome; is a Fetal Growth Retardation
Evidence codes: ISO sequence orthology

Genes annotated directly (5):
- Dclre1b (DNA cross-link repair 1B): ISO from ClinVar PMID:25741868
- Dkc1 (dyskerin pseudouridine synthase 1): ISO from ClinVar PMID:10583221
- Pot1 (protection of telomeres 1): ISO from ClinVar PMID:24686849
- Rtel1 (regulator of telomere elongation helicase 1): ISO PMID:23959892
- Tert (telomerase reverse transcriptase): ISO from CTD PMID:17785587
